# Progenitor cell, Adventitia

Organism: Mus musculus
Source: CellMarker 2.0
Tissue: Adventitia
Condition: normal

Marker genes (5):
- Cd34 (CD34 antigen): experiment (PMID 31883835)
- Kit (Kit proto-oncogene receptor tyrosine kinase): experiment (PMID 31883835)
- Klf4 (Kruppel-like transcription factor 4 (gut)): experiment (PMID 31883835)
- Myb (Myb proto-oncogene, transcription factor): experiment (PMID 31883835)
- Ptprc (protein tyrosine phosphatase receptor type C): experiment (PMID 31883835)

Cell Ontology: CL:0011026
Papers: Arterial Sca1 + Vascular Stem Cells Generate De Novo Smooth Muscle for Artery Repair and Regeneration. Cell stem cell 2019 (PMID 31883835)
